Organism: Danio rerio
Source: FishEnrichr library GO Biological Process 2018
Set type: genes annotated to a Gene Ontology biological process

Genes (24):
- atp2b1a (ATPase plasma membrane Ca2+ transporting 1a)
- chrna1 (cholinergic receptor nicotinic alpha 1 subunit)
- cyp26b1 (cytochrome P450 family 26 subfamily B member 1)
- edn1 (endothelin 1)
- fgf8a (fibroblast growth factor 8a)
- gja1b (gap junction protein alpha 1b)
- hoxa2b (homeobox A2b)
- hoxa3a (homeobox A3a)
- hoxa4a (homeobox A4a)
- hoxb3a (homeobox B3a)
- hoxb4a (homeobox B4a)
- hoxc3a (homeobox C3a)
- hoxc4a (homeobox C4a)
- hoxd3a (homeobox D3a)
- hoxd4a (homeobox D4a)
- kif5ba (kinesin family member 5B, a)
- kif5bb (kinesin family member 5B, b)
- mef2ca (myocyte enhancer factor 2ca)
- raraa (retinoic acid receptor, alpha a)
- rarab (retinoic acid receptor, alpha b)
- rarga (retinoic acid receptor gamma a)
- rargb (retinoic acid receptor, gamma b)
- rflna (refilin A)
- rflnb (refilin B)

Gene list: skeletal system morphogenesis (GO:0048705)
